# delayed onset of meiotic recombination double-strand break repair

Organism: Schizosaccharomyces pombe
Source: PomBase single-locus phenotype annotations

A cellular process phenotype in which the repair of double-strand breaks formed as part of meiotic recombination begins later than normal.

Genes whose perturbation gives this phenotype (1):
- rad50 (DNA repair protein Rad50): rad50S (amino_acid_mutation, Not assayed or wild type, Chromatin immunoprecipitation experiment) PMID:19023408

Identifier: FYPO:0005911
Synonyms: delayed meiotic recombination double-strand break repair; delayed onset of double-strand break repair during meiotic recombination; delayed onset of double-strand break repair involved in reciprocal meiotic recombination; delayed onset of DSB repair involved in reciprocal meiotic recombination; delayed onset of meiotic DNA double-strand break repair
Parent terms: is a abnormal meiotic recombination double-strand break repair
